Neoplasms, Second Primary
Homo sapiens, DisGeNET, curated associations

UMLS: C0085183
Class: Neoplastic Process

Associated genes (6):
- RAD9A (RAD9 checkpoint clamp component A): score 0.31; CTD; 1 papers
- CSF3 (colony stimulating factor 3): score 0.30; CTD; 1 papers
- DAPK1 (death associated protein kinase 1): score 0.30; CTD; 1 papers
- GSTM1 (glutathione S-transferase mu 1): score 0.30; CTD; 1 papers
- PML (PML nuclear body scaffold): score 0.30; CTD; 1 papers
- RARA (retinoic acid receptor alpha): score 0.30; CTD; 1 papers
